GO term: fungal biofilm matrix
Species: Candida albicans SC5314
Database: Gene Ontology annotations
Description: An extracellular matrix lying external to fungal cells. The fungal biofilm matrix consists of polysaccharides, proteins, lipids, and nucleic acids. Fungal biofilms mediate adherence to host tissues, and provide protection from host immune defenses.
Identifier: GO:0062040
Parent terms: is a biofilm matrix
Aspect: cellular component
Evidence codes: IDA direct assay

Genes annotated directly (128):
- ATP20 (F1F0 ATP synthase subunit g): located in, IDA PMID:35728770
- CHT2 (GPI-linked chitinase CHT2): located in, IDA PMID:35728770
- FDH1 (formate dehydrogenase (NAD+)): located in, IDA PMID:27609602
- CAALFM_CR09240CA (uncharacterized protein): located in, IDA PMID:27609602
- OFR1 (Ofr1p): located in, IDA PMID:27609602
- PMM1 (phosphomannomutase): located in, IDA PMID:27609602
- RPS23A (40S ribosomal protein uS12): located in, IDA PMID:35728770
- ATP14 (F1F0 ATP synthase subunit h): located in, IDA PMID:35728770
- UGA1 (4-aminobutyrate transaminase): located in, IDA PMID:27609602
- GRP2 (Grp2p): located in, IDA PMID:27609602
- SSA2 (Hsp70 family chaperone): located in, IDA PMID:27609602
- OLE1 (stearoyl-CoA 9-desaturase): located in, IDA PMID:35728770
- PST2 (Pst2p): located in, IDA PMID:35728770
- ECS2: located in, IDA PMID:27609602
- HEM13 (coproporphyrinogen oxidase): located in, IDA PMID:27609602
- CPR3 (peptidylprolyl isomerase): located in, IDA PMID:27609602
- CAALFM_C103510CA (uncharacterized protein): located in, IDA PMID:27609602
- SNZ1 (pyridoxine biosynthesis protein): located in, IDA PMID:35728770
- CAALFM_C703030WA (uncharacterized protein): located in, IDA PMID:35728770
- NIT3 (putative hydrolase): located in, IDA PMID:27609602
- CSH1 (Csh1p): located in, IDA PMID:35728770
- PST3 (flavodoxin-like fold family protein): located in, IDA PMID:27609602
- CAALFM_C207630CA (uncharacterized protein): located in, IDA PMID:27609602
- CAALFM_C603320WA (uncharacterized protein): located in, IDA PMID:35728770
- CAALFM_C704280CA (uncharacterized protein): located in, IDA PMID:35728770
- CAALFM_CR08050CA (uncharacterized protein): located in, IDA PMID:27609602
- TRX1 (thioredoxin): located in, IDA PMID:27609602
- YNK1 (nucleoside diphosphate kinase): located in, IDA PMID:27609602
- YPT1 (Rab family GTPase): located in, IDA PMID:27609602
- PGI1 (glucose-6-phosphate isomerase): located in, IDA PMID:27609602
- SAP5 (Sap5p): located in, IDA PMID:27624133
- ADE8 (phosphoribosylglycinamide formyltransferase): located in, IDA PMID:27609602
- PFY1 (profilin): located in, IDA PMID:27609602
- WBP1 (dolichyl-diphosphooligosaccharide-protein glycotransferase): located in, IDA PMID:35728770
- CRD2 (Crd2p): located in, IDA PMID:35728770
- GLX3 (glutathione-independent methylglyoxalase): located in, IDA PMID:27609602; IDA PMID:35728770
- GUK1 (guanylate kinase): located in, IDA PMID:27609602
- FCA1 (cytosine deaminase): located in, IDA PMID:35728770
- PLB4.5 (Plb4.5p): located in, IDA PMID:35728770
- ADH1 (Adh1p): located in, IDA PMID:27609602
- HPT1 (hypoxanthine phosphoribosyltransferase): located in, IDA PMID:27609602
- GCS1 (glutamate--cysteine ligase): located in, IDA PMID:35728770
- MDH1-1 (malate dehydrogenase): located in, IDA PMID:27609602
- CAALFM_C602480WA (NADP-dependent alcohol dehydrogenase): located in, IDA PMID:35728770
- GNA1 (glucosamine 6-phosphate N-acetyltransferase): located in, IDA PMID:35728770
- CAALFM_C504940WA (uncharacterized protein): located in, IDA PMID:35728770
- VPS21 (Rab family GTPase): located in, IDA PMID:27609602
- URA5 (orotate phosphoribosyltransferase): located in, IDA PMID:27609602
- THR4 (threonine synthase): located in, IDA PMID:27609602
- CAALFM_C306920WA (putative phosphomutase): located in, IDA PMID:27609602
- CIP1 (Cip1p): located in, IDA PMID:27609602
- CAALFM_C209600CA (uncharacterized protein): located in, IDA PMID:27609602
- PIR1 (beta-1,3-glucan linked protein): located in, IDA PMID:35728770
- RPS3 (40S ribosomal protein uS3): located in, IDA PMID:27609602
- CAALFM_C203130WA (protein-arginine N-methyltransferase): located in, IDA PMID:35728770
- GPM1 (phosphoglycerate mutase): located in, IDA PMID:27609602
- RBP1 (peptidylprolyl isomerase): located in, IDA PMID:27609602
- CAR1 (arginase): located in, IDA PMID:27609602
- SAH1 (adenosylhomocysteinase): located in, IDA PMID:27609602
- RAD6 (E2 ubiquitin-conjugating protein): located in, IDA PMID:35728770
- SOL3 (6-phosphogluconolactonase): located in, IDA PMID:27609602
- APR1 (proteinase A): located in, IDA PMID:35728770
- TTR1 (dithiol glutaredoxin): located in, IDA PMID:27609602
- DAP1 (Dap1p): located in, IDA PMID:35728770
- SAP6 (aspartyl protease SAP6): located in, IDA PMID:27624133
- ESS1 (peptidylprolyl isomerase): located in, IDA PMID:35728770
- PNC1 (nicotinamidase): located in, IDA PMID:27609602
- CAALFM_C700070CA (uncharacterized protein): located in, IDA PMID:35728770
- ASR2 (Asr2p): located in, IDA PMID:35728770
- TPI1 (triose-phosphate isomerase): located in, IDA PMID:27609602
- URA3 (orotidine-5'-phosphate decarboxylase): located in, IDA PMID:27609602
- IFD6 (Ifd6p): located in, IDA PMID:35728770
- ACO1 (aconitate hydratase): located in, IDA PMID:27609602
- CDC21 (thymidylate synthase): located in, IDA PMID:35728770
- YCP4 (flavodoxin-like fold family protein): located in, IDA PMID:35728770
- PGK1 (phosphoglycerate kinase): located in, IDA PMID:27609602
- PDC11 (indolepyruvate decarboxylase 1): located in, IDA PMID:27609602
- HBR2 (pseudo): located in, IDA PMID:27609602
- CAALFM_C604280WA (E2 ubiquitin-conjugating protein): located in, IDA PMID:27609602
- CAALFM_C404800WA (uncharacterized protein): located in, IDA PMID:35728770
- RPN1 (proteasome regulatory particle base subunit): located in, IDA PMID:35728770
- PRB1 (Prb1p): located in, IDA PMID:35728770
- RRS1 (Rrs1p): located in, IDA PMID:35728770
- HGT6 (hexose transporter): located in, IDA PMID:35728770
- RIB3 (3,4-dihydroxy-2-butanone-4-phosphate synthase): located in, IDA PMID:27609602
- TRR1 (thioredoxin-disulfide reductase): located in, IDA PMID:27609602
- TMA19 (Tma19p): located in, IDA PMID:27609602
- FUR1 (uracil phosphoribosyltransferase): located in, IDA PMID:35728770
- IFR2 (Ifr2p): located in, IDA PMID:27609602
- ADH2 (alcohol dehydrogenase): located in, IDA PMID:27609602
- LEU2 (3-isopropylmalate dehydrogenase): located in, IDA PMID:27609602
- CBP1 (Cbp1p): located in, IDA PMID:35728770
- CAALFM_C113270WA (nicotinamide-nucleotide adenylyltransferase): located in, IDA PMID:35728770
- CYP5 (peptidylprolyl isomerase family protein): located in, IDA PMID:27609602
- CAALFM_C501230CA (glucose-6-phosphate 1-epimerase): located in, IDA PMID:27609602
- TDH3 (glyceraldehyde-3-phosphate dehydrogenase (phosphorylating)): located in, IDA PMID:27609602
- TIF4631 (translation initiation factor eIF4G): located in, IDA PMID:35728770
- DOG1 (2-deoxyglucose-6-phosphatase): located in, IDA PMID:27609602
- APT1 (adenine phosphoribosyltransferase): located in, IDA PMID:27609602
- THI4 (thiamine thiazole synthase): located in, IDA PMID:35728770
- ENO1 (phosphopyruvate hydratase): located in, IDA PMID:27609602
- HSP70 (Hsp70 family chaperone): located in, IDA PMID:27609602
- CAALFM_C303410CA (uncharacterized protein): located in, IDA PMID:35728770
- CYP1 (peptidylprolyl isomerase): located in, IDA PMID:27609602
- SAM4 (S-adenosylmethionine-homocysteine S-methyltransferase): located in, IDA PMID:35728770
- C5_04300C_A: located in, IDA PMID:27609602
- SRP40 (Srp40p): located in, IDA PMID:35728770
- MMS2: located in, IDA PMID:27609602
- GCY1 (glycerol 2-dehydrogenase (NADP(+))): located in, IDA PMID:27609602; IDA PMID:35728770
- SNU13: located in, IDA PMID:35728770
- AGO1 (Ago1p): located in, IDA PMID:35728770
- TKL1 (transketolase): located in, IDA PMID:27609602
- GND1 (phosphogluconate dehydrogenase (decarboxylating)): located in, IDA PMID:27609602
- TAL1 (sedoheptulose-7-phosphate:D-glyceraldehyde-3-phosphate transaldolase): located in, IDA PMID:27609602
- RPD31 (histone deacetylase): located in, IDA PMID:35728770
- ERG20 (bifunctional (2E,6E)-farnesyl diphosphate synthase/dimethylallyltranstransferase): located in, IDA PMID:35728770
- RNR1 (ribonucleotide-diphosphate reductase subunit): located in, IDA PMID:35728770
- ADO1 (adenosine kinase): located in, IDA PMID:27609602
- CAALFM_C301720CA (coatomer subunit alpha): located in, IDA PMID:35728770
- SUN41 (putative glucosidase): located in, IDA PMID:35728770
- CAALFM_C207290WA (deoxyhypusine monooxygenase): located in, IDA PMID:35728770
- IPP1 (inorganic diphosphatase): located in, IDA PMID:27609602
- PRT1 (translation initiation factor eIF3 subunit b): located in, IDA PMID:35728770
- LHP1 (Lhp1p): located in, IDA PMID:35728770
- SSC1 (Hsp70 family ATPase): located in, IDA PMID:27609602
- VMA7 (H(+)-transporting V1 sector ATPase subunit F): located in, IDA PMID:27609602
- MDG1 (Mdg1p): located in, IDA PMID:35728770
- MET6 (5-methyltetrahydropteroyltriglutamate-homocysteine S-methyltransferase): located in, IDA PMID:27609602
